FOXH1 (forkhead box H1)
Homo sapiens, RegNetwork

Targets (8):
DRAP1, FOXG1, CTCF, SMAD4, SMAD3, NKX2-5, SMAD2, AR
